Gene list: PMC6861289-41598 2019 53490 MOESM11 ESM.xlsx-Up90 Vs6H Ins AND DOWN-175 Common Elements In Up Ins 90Min And Up Ins6h
Species: Homo sapiens
Database: Enrichr library Rummagene signatures
Study: PMC6861289
Set type: gene sets mined from supplementary tables of open-access papers
Resource: https://rummagene.com/

Labelled up (189):
ZSWIM4, ETS1, PLCB1, ESPN, SERPINE2, SFRP1, NALF1, COL12A1, CD109, CHST2, CDH13, VAT1L, MVB12B, PLVAP, IFI27, CMBL, NEDD4L, PBX1, LGALS9B, CCNA1, SLC12A2, ZFHX4, FHL1, ARRB1, NFKBIE,
COLGALT1, MN1, CHST1, FAT1, PTPRM, SLC39A6, PSG6, RGCC, CLEC1A, TNFAIP2, CRACD, ITGA4, CEACAM7, FMNL3, CEACAM6, OGFRL1, LYPD6, ITPKB, ANTXR1, IFI27L1, LGALS9C, PLAU, CD34, ABI3, SOX18,
PSG3, ARHGEF6, NT5E, KLF4, JUP, UACA, WARS1, PHLDB2, EFNB1, DCHS1, SNAI2, NAV2, TRIM47, CASK, CTSB, TCP11L2, AFAP1L1, USP54, DUSP16, SLC38A1, TTC9, TCIM, NDRG4, PSG1, SULF2,
TFPI2, JUNB, FAM89A, SLC6A15, GPRC5B, IQCK, ABCA9, PCDH12, NES, DBNDD2, ABCA1, F2RL3, SYNE1, NOSIP, CSF1, BMERB1, PI16, QPCT, APOL3, SLC16A9, PHLDA1, FLT4, PSG9, ZNF205, CDKN1C,
STMN3, ADAM19, TRIM16L, ASXL3, CHN2, TRIM16, INS, PLA2G4C, PGF, PALD1, PAN2, TNFSF10, NR2F6, APOL4, CCND2, HOMER3, ACE, SIM2, JCAD, SPTA1, CEACAM1, RAB3B, LGALS9, STK32B, CERKL,
EPN3, PSG4, COLEC12, N4BP3, PLEKHM1, RELB, MDK, DMTN, F2RL1, GAS2L3, NID2, FABP5P3, HID1, CHN1, PSG8, ALDH1A3, ELFN1, FGFR1, NDRG1, KHDRBS3, BCL6B, HSPA12B, CHRNA1, CYBA, ARL4C,
KITLG, GGH, ARHGAP32, SLC37A1, GREB1L, MYOZ2, DELE1, CEACAM5, SULF1, RHOBTB3, GRPEL2, VASH1, WNK4, APOL1, SLC2A13, MPP7, IFI27L2, ADGRA2, PREX1, RAI2, DUSP3, MMP15, VSIR, ABCG1, PDE2A,
APOL2, SPECC1, TGFA, HDAC5, TMEM200C, CYYR1, CDH6, HDAC9, PSG7, ADGRF5, MICAL3, SIPA1, FABP5, ROBO4
